Gene list: PMC9174260-41467 2022 30960 MOESM6 ESM.xlsx-S3-RAS2 Unique GATA2-Gene GATA2
Species: Homo sapiens
Database: Enrichr library Rummagene transcription factors
Study: PMC9174260
Set type: gene sets mined from supplementary tables of open-access papers
Resource: https://rummagene.com/

Genes (133):
ABCA4, ABHD11, ACSF2, ACVR2B, ADAM2, ADGRB2, AGAP2, ALOXE3, ANKZF1, ARFRP1, ARHGDIA, ARMCX4, AUTS2, BIK, BMX, CBFB, CCNE2, CDCA5, CENPF, CEP55, CFAP70, CHST15, CKAP4, CLDN7, CLSPN,
CPEB2, CSAD, CTH, CYFIP2, DCDC2, DDIT4, DDX41, DHCR24, DPYSL4, EDC3, EML2, F2RL1, FBLN1, FCRLA, FLNB, FNDC8, FOLR1, GNG5, GNG5B, GPC5, GRIN2D, GSDMD, HACL1, HERC3, HIBCH,
HIGD1A, HMGB2, HSBP1L1, HYDIN, ISG20L2, JAG1, JAM3, JOSD1, KCNH8, KIFC1, KLHL23, KNL1, LIG4, LMO4, LNPEP, LRRC8A, MAOA, MED11, MELTF, MME, MMP16, MRAS, MXRA8, NAA40, NEK8,
NPY5R, NTN4, NUDT1, NUS1, OAS3, ODF2, OPN3, OPN4, OR4C46, PAQR8, PARVG, PCDHB11, PCDHB12, PDLIM3, PEBP1, PHOSPHO2, PIGT, PLOD1, PMCH, PMCHL1, PMCHL2, PPP6R1, PREPL, PRSS54, PSMB10,
PSMC5, PTMA, RAB31, REEP3, RELT, REXO2, RMI2, RNF24, SART3, SEMA6A, SERPINI1, SKA3, SMPD1, SNAP23, SPDL1, SPECC1, SPICE1, STK24, TBC1D16, TC2N, TDRD1, TECPR2, TFEB, TLL2, TMSB10,
TPM4, TPPP, TRMT2A, UHRF1, VWA5B1, WASF3, WDTC1, ZNF629
